Organism: Homo sapiens
Source: GeneSigDB
Tissue: Breast
Study organism: Human
Platform: affy_U133Plus2
Source paper: PMID 18056454, Table21

Genes (9):
- EIF5A2 (eukaryotic translation initiation factor 5A2)
- RAD23B (RAD23 nucleotide excision repair protein B)
- TDG (thymine DNA glycosylase)
- EMSY (EMSY transcriptional repressor, BRCA2 interacting)
- NEIL3 (nei like DNA glycosylase 3)
- NONO (non-POU domain containing octamer binding)
- FANCM (FA complementation group M)
- HUS1 (HUS1 checkpoint clamp component)
- RASA2 (RAS p21 protein activator 2)

Signature: Breast_Mori07_09genes
Table 2. Genes that are involved in DNA repair and contained on the Affymetrix Human Genome U133 Plus 2.0 Array  which are differentially expressed following siRNA-chk–mediated Chk down-regulation in MDA-MB-231 breast cancer cells Abbreviation: t-SNARE  target soluble N-ethylmaleimide–sensitive factor adaptor protein receptor
